# ZNF774 (zinc finger protein 774)

Organism: Homo sapiens
Source: GTRD 20.06
Method: at least one ChIP-seq meta-cluster of the factor in the promoter, -1000 to +100 bp from the transcription start site

Bound genes (32):
ACAP3 EML2 MT-TT ENSG00000250666 MT-ND6 KCNH2 IGFLR1 MT-TE MTND5P11 TJP3 PLK1 ZNF580 GBA1 BLTP2 PHC1 ZNHIT1 DAZAP1 GRIK4 KLK8 PPIB CCDC106 DLL3 PBX4 COASY PLOD3
MTCO3P12 ADGRG6 CR936218.1 ENSG00000230021 AC010463.2 ENSG00000263963 ZNF581
